# MP_ABNORMAL_HEMATOPOIETIC_SYSTEM_PHYSIOLOGY

Organism: Mus musculus
Source: MSigDB 2026.2.Mm, Mammalian Phenotype Ontology

any functional anomaly of the fluid and/or its suspended elements that circulate(s) through the heart, arteries, capillaries, and veins

Members (1614):
Il21, Mcoln2, Casp4, Eif2ak1, Plcl2, Slc7a11, St3gal4, Rbm4, Glg1, Ighg2c, Plekhm1, Trp53, Tifab, Cd200r1, Clcn7, Lpxn, Dsg4, Cd84, Prph2, Bmpr2, Azi2, Relt, Ecm1, Prtn3, Apex2,
Cd24a, Sh2d1a, Lepr, Arrb2, Cxcr2, Lgals3, Irak4, Trpc2, Flt1, Blm, Prss57, Galc, Mmd, Cd2ap, Mapk8, Usp12, Il17f, Nedd4, Gpr15lg, Gimap4, Clec1a, Rag1, Arid3a, Bloc1s4, Grk6,
Copg1, Tnfsf14, Mtdh, B2m, Cd300c2, Gpr34, Ro60, Tspan32, Ebi3, Csf2rb, Il25, Casp9, Esm1, Rragc, Arl4d, Trim35, Rhoh, Il6ra, Sult1e1, Rubcn, Rasa4, Stxbp2, Pirb, Hells, Spic,
Ctsl, Igha, Siglech, Cd53, Lck, Ifih1, Rap1gds1, Kmt2e, Tnfsf4, Ube2n, Gas6, Stim1, Il1b, Lrch1, Fus, Prps2, Rnf168, Adora3, Ido2, Ppp1r15a, Fech, Vsir, Runx3, Ormdl3, Cbl,
Gpr132, Nudcd3, Ranbp10, Map2k6, Gfi1, Irak3, Dclre1c, Il18, Vasp, Ptn, Tgfb2, Plac8, E2f1, Mcam, Pmepa1, Gm36723, Cd72, Cblb, Sirpa, Pik3cb, Tnip1, Pla2g4a, Cdkn2c, Flt3, Tec,
Rab44, Appl1, Serpina3g, Acp5, Il18bp, Gucy1b1, Cd38, Cd86, Il17a, Zscan10, Gata1, Asah1, Cd302, Bcl6, Pfdn1, Mmp7, Cacnb3, Cacna2d3, St14, Fas, Zfp760, Nfatc2, Clptm1l, Crtc1, Ccn3,
Cd59a, Cd96, Mbl1, Il12rb2, Abcg5, Mre11a, Polh, Ifitm1, Hivep3, Carmil2, Rasgrp3, Mlkl, Pou2af1, Clcn3, Prkaa1, Emilin2, Il18rap, Suv39h1, Rab13, Cyld, Mxi1, Ptx3, Ccnd3, Myd88, Socs2,
Prkce, Trip10, Csf2ra, Itk, Aoc3, Nr4a1, Trim8, Tradd, Ackr4, Mcl1, Ahnak, Rabggta, Ash1l, Arhgef6, Sphk2, Ptpn13, Pip5k1b, Map3k4, Lep, Rab27a, Tank, Bmal1, Fyn, Ano5, Psme2,
Chrnb2, Dnm2, Ly9, Stk10, Ccrl2, Cd93, Ets1, Prkdc, Npc1, Alox5ap, Mir27a, Flg, Rora, Bhlhe41, Cav1, Ptk2b, Ptgs1, Ptgs2, Mrc1, Pak1, Tnfsf13, Tnfrsf1b, Mir142, Zbtb7b, Fan1,
Zc3h12c, Tpsb2, Dock2, Bmi1, Il36g, Laptm5, Clic4, Rcbtb2, Bmf, Ccr5, Rgs18, Arhgap15, Akr1a1, Ccr4, Xpa, Mtor, Adipoq, Crh, Sh2d2a, Aqp9, Mta2, Zfp36l2, Atp7b, Lair1, Nceh1,
Sgms2, Phex, Ffar2, Mog, Il23a, Bloc1s5, Cyp19a1, Clec12a, Tnfsf10, Sema3a, Ltb4r2, Klra1, Mfsd6, Ighm, Rgcc, Ucp2, Slc11a2, Syk, Itgb3, Fcrla, Il18r1, Hpse, Rhbdf2, Farp2, Pilra,
Elmo1, Stx8, Il16, Trp53bp1, Sema4a, Faim, Vim, Pklr, N4bp1, Aicda, Nup210, Mtss1, Cln3, Tap2, Il33, Cebpa, Nfe2, Asf1b, Cr2, Ptger4, Mir146, Gcnt3, Uxs1, Sdc1, Sytl1,
Ddit3, Vdr, Ntan1, Ube2s, Rnf19b, Itgb2, Swap70, Gja1, Ptpre, Skap1, Zap70, Lat, Hrh4, Agtpbp1, Ighe, Slc30a2, Dock8, Cd3g, Marchf1, Lif, Rarres1, Bcat1, Capn1, Ibtk, Cd59b,
Cxcl12, Pvrig, Ptgdr, Sesn1, Tlr3, Mex3b, Slc4a2, Hcst, Ikbkb, Arhgdib, Stx3, Vps13a, Lcp1, Nckap1l, Npffr2, Retnla, Gba1, Cd1d1, Mpig6b, Ppm1d, Ccl2, Slfn9, Mst1r, Lyn, Egr1,
Mir33, Fcgr3, Cd40, Vps54, Cd300lf, Grap, Chrna4, Ercc1, Matr3, Itga6, Ctse, Pdlim2, Ctsc, Hps4, Gab2, Plekho2, Plcg2, Slc48a1, Aire, Was, Itgad, Ppp3cb, Pvr, Tm4sf19, Gnaq,
Gapt, Dennd1b, Msh6, Matk, Plaur, Magt1, Ch25h, Irf5, Abca1, Cd22, Cd48, Gsn, Map3k14, Sarm1, Gadd45a, Lrrk1, Bid, Cyrib, Rhbdd3, Hmgn5, Rhog, Adora2a, Il4, S100a4, Mag,
Bcl11b, Tacr1, Ccl28, Kdm6b, S1pr2, Ptpn6, Prap1, Nfatc2ip, Nme2, Satb1, Mpo, Bpgm, Fgl2, Bbs4, Nedd9, Mmp24, Setd4, Il10, B4gat1, Pi4ka, Ier3, Prex1, Il13, Gpr84, Cd274,
Ss18l1, Ripk1, Chuk, Tiparp, Tslp, Cd5, Ubd, Csf2, Pglyrp1, Selp, Zfp36, Tnip2, Foxo6, Prdx1, Fut7, Sac3d1, Rasgrp1, P2ry6, Abcc1, Prelp, Tcf7, Xrcc6, Apoe, Foxn1, Slc40a1,
Blnk, Dmtf1, Parp1, Cd68, Padi2, Il1rl2, Wwox, Mfng, Gpx3, Naxd, Slc35c1, Prdm1, Plet1, Fkbp11, Faap20, Elf1, Fgg, Btbd8, Bcl2l11, Itgb7, Ndst2, Fga, Gzmb, Igll1, Bloc1s2,
Sit1, Ppp3ca, Ociad1, Prkch, Gbp2b, Spns2, Tmem268, Mavs, Qprt, H2-DMa, Trp53bp2, Sema4d, Lcn2, Stk17b, Mapk14, Prkab1, Plxna1, Hr, Eif2ak2, Slc37a2, Ptgdr2, Txnip, Card9, Tmem79, Plg,
Irs1, Itga2b, Cuedc2, Atf2, Itgax, Zeb1, Abcb6, H2-Aa, Pdcd1, Bloc1s6, Timd4, Dusp2, P2ry12, Jak2, Pou2f2, Rasa3, Selenok, Ruvbl2, Irf8, Samsn1, Enpp3, Hoxc4, Stk4, Sptb, G6pdx,
Nos2, Hsd17b11, Kcnk13, Gzma, Plcb2, Pstpip2, Rapgef2, Sh2b3, Hvcn1, Clec4f, Bach2, Skap2, Pomc, Nlrp12, Ppp1r18, Cxcr5, Cdk19, Tbxas1, Spred1, Gpr55, Esam, Fancc, Rigi, Apobec3, Ly6a,
Dusp1, Spta1, Diaph1, Ctc1, Themis, Icam1, Man2a1, Msi2, Bclaf1, Atp6v1h, Prkcb, Pik3ap1, Xpo7, Cd14, Clta, Kit, Pgam5, Itgal, Fscn1, Il31ra, Cst7, Fads2, Cnn2, Rhag, Cd3e,
Ncoa3, Vsig4, Adgrg3, Tnfrsf11a, Nfil3, Mir150, Wipf1, Kctd9, Il17ra, Cyren, Srr, Plpp6, Arhgef3, Cish, Nfatc1, Tlr6, Tagln2, Ctss, Marchf7, Sell, Dbr1, Ang, Pnp, Vamp8, Itgam,
Rorc, Hax1, Il2ra, Thrb, Adcyap1, Edil3, Birc2, Mecom, Crlf2, Adcy9, Ccl1, Zfand2b, Dlk1, Map4k1, Tapbp, Cd209b, Pigr, Ikzf4, Arhgap25, Mgat5, C3, Cd209d, Marcksl1, Nfkbid, Cd180,
Ccl11, Mir148a, Tnfrsf13c, Agbl4, Msn, Idua, Dock3, Gsdmd, Nlrp1b, Fbxo7, Pstpip1, Tlr7, Jph4, Il12a, Cd244a, Atp11c, Rag2, Nudt2, Cspg4, Msr1, Unc13d, Irf2, Ncr1, Mcm3, Dok3,
C5ar1, Nrp1, Tbk1, Mmp14, F2rl2, Zdhhc2, Prcd, Nf1, Aplf, Lpar2, Ctla4, Cimap2, Btn2a2, Foxo3, Npr1, Tyk2, Hdac6, Eef1e1, Stub1, Dsel, Per2, Pdia6, Padi4, Ten1, Ank1,
Ftx, Mxra7, Gkn2, Il6st, Irf4, Bcl2, Tnk2, Mrgprb2, Usp15, Il21r, Sema4b, Rabgef1, Cd44, Ltb, Mtmr4, Cxcl10, Fcgr2b, Il5ra, Rac2, Traf3ip2, Pycard, Esr1, Map4k5, Slfn2, Ltbr,
Akap13, Msh2, Or2l13b, Ighd, Nr3c1, Psap, Parl, Clcn2, Cxcr3, Pla2g2d, Rap1b, Mmp9, Nos1, Ccdc86, Pglyrp2, Hmgxb4, Ifit1, Nup98, Slc4a1, Ptgir, Rpl27a, Copa, Cyp4v3, Tmem109, Itln1,
Sgpl1, St8sia1, Prkcd, Pkn1, Ccbe1, Kitl, Rnf20, Irf1, Cd83, Nhej1, Abcg1, Elf4, Slamf1, Dcc, Cd37, Tnfaip8l2, Atm, Ctsk, Ms4a2, Kcnn4, Snrnp40, Lbr, Sh2d1b1, Mlh1, Usp4,
Slc2a6, Tnfrsf13b, Madcam1, Clic1, Ip6k2, Id1, Nfkb2, Ercc6l2, Fosl2, Ly75, Dok2, Nipal3, Msmp, Arhgef4, Tob2, Pcgf2, Mitf, Ms4a7, St6gal1, Cbx2, Mybl1, Sting1, H2-Ab1, Npy1r, Plek,
Kprp, Fasl, Pld1, Cacnb4, Ampd3, Fastk, 5730403I07Rik, Map2k3, Retnlb, Trim40, Slc29a1, Ndrg2, Atf3, Plgrkt, Grn, Traf2, Mxd1, Tlr2, Ksr1, Cd4, Cyba, Ccdc171, Plec, Vwf, Cdk6,
Batf, Jmjd6, Mfsd2a, H2-D1, Dock11, Nod1, Psmb10, Cbx4, Sstr4, Pms2, Gab3, Thra, Pawr, Mdm4, Litaf, Sbno2, Pparg, Sucnr1, Gdf15, Cadm1, Rgs2, Gimap1, Atg16l1, Il17b, Exoc6,
Arhgef1, Mmp2, Angptl2, Nbr1, Adrb2, Gpsm3, Il27ra, Prkcq, Socs3, Mvk, Spp1, Glb1, Siglecf, Nfat5, Fnip1, Cytip, Lpin1, Gpr174, Cyp7b1, Fcamr, Agk, Myo1g, Havcr2, Tespa1, Cd7,
Svil, Prdm11, Fut4, Ncf1, Tgm2, Vav1, Olah, Cgas, Itga4, Tpp2, Wt1, Nod2, Ikzf1, Bcl6b, Vps33a, Mfge8, Mospd2, Exph5, Rasgrp2, Dusp4, Lcat, Il17rb, Acsl6, Hgsnat, Hprt1,
Pip4k2c, Sele, Eif2ak4, Fpr1, Dsg3, B4galt1, Coro1a, Cd276, Zfp574, Mdm2, Rgs1, Lrba, Xaf1, Casp3, Ccl5, Bnip3l, Hexb, Fcmr, Klrk1, Pten, Ninj1, Rassf5, St6galnac2, Hck, Dtnbp1,
Ifnb1, Tlr8, Cd209a, S1pr3, Steap3, Acod1, Tbp, Pomt1, Mir511, Cnpy3, Tap1, Snx10, Shld1, Lsp1, Csf3, Cttn, Micu1, Cnr2, Rpl22, Itga2, Parp14, Trpv2, Cd47, Nsmaf, Prkag1,
Nek7, Rxfp2, Il15, C1qtnf6, Btk, Ctnnb1, Oca2, Nkx2-3, Polb, Slc37a4, Nfe2l2, C1qtnf3, Gucy1a1, Runx1, Sh3pxd2b, Nlrc4, Dusp11, Mysm1, Lax1, Fcrlb, Ahr, Gnai3, Clec4d, Scube1, Ppia,
Rock1, Gpr101, Chrna7, Il6, Gnptab, Arid1a, Mapk9, Dll1, Ikzf3, Mpz, Ccne1, Il1rl1, F3, Jak3, Cd151, Tnfrsf1a, Traf1, Gpi1, Dusp14, Cd200, Ms4a1, Zfp318, Dck, Lbp, Slamf6,
Trpm2, G6pc3, Itfg2, Rgs16, Nmnat3, Stk38, Ifit2, Nt5e, Clec4n, Serpinb9, Fam72a, Ephb6, Ighg1, Tnfsf9, Plau, Cdkn1a, H2ax, Cd40lg, Pclaf, Gadd45b, Il2rb, Icos, Polm, Fcgrt, Ica1,
Nbeal2, Rras2, Clec1b, Fcer1g, Sash3, Def6, Abcb1a, C3ar1, Il12rb1, Spn, Trem2, Nos3, Bst1, Smad3, Pik3cg, Gmfg, Cdkn2a, Gcnt1, Il13ra2, Jdp2, Rnase2a, Ggta1, Scarf1, Mcoln1, Gp6,
Siglec1, Socs1, Mcpt4, Ptges, Nek1, Cma1, Tmem163, Tg, Peli2, Hps1, Il10ra, Tbxa2r, Cxcl5, Pknox1, Urah, Csf3r, Pik3r5, Tmem178, Lig4, Psmb11, Zbtb32, Sfn, Pla2g5, Cacna2d2, Cxcl13,
Tmem219, Foxq1, Pak2, Nfkb1, Ly86, Mapkapk2, Ncoa6, Asxl1, Sox13, Xbp1, Sftpd, Gnaz, Ing1, Tet2, Cd79b, Lta, Gadd45g, B3gnt2, Stx11, Picalm, Hps3, Cops6, Lgals9, Zfyve16, Il7r,
Stat5a, Tyrobp, Tle4, Pecam1, Tnfrsf21, Ptpn22, Orai2, Mmrn1, Abhd16a, Cdh5, Tubb1, Trim30a, Cyp11a1, Cry2, Cd300a, Clpp, Rfx5, Bbx, Clnk, Aqp4, Cxcl9, Lrfn2, Ncf4, Sh2d3c, Klrb1b,
Dapp1, Ido1, Evl, Map3k2, Add2, Dok1, Procr, Cdkn1b, C9orf72, Il2, Dbnl, Mmp12, Cabin1, Jchain, Exo1, Ptpn9, Riox2, Tlr9, St3gal2, Cd207, Il20rb, Cd70, H2-T23, Trim21, Tigit,
Lag3, Ppbp, Icam2, Map4k3, Ano6, Klra8, Tmem102, Slamf8, Hsh2d, Lgals2, Mmp19, Actn4, Pim1, Tmem234, Mcph1, Siglece, Orai1, Ebf1, Muc5b, Fli1, Arhgef2, Tlr1, Cd28, Colgalt2, Mir155,
Nlrp6, Fes, Inpp5d, Prkd2, Treml1, Gpr15, Sppl2a, Mir142hg, Lpar6, Tnf, Cmah, Irak2, Cd79a, Il5, Rab27b, Ifng, Fcgr1, Glt8d2, Sirt1, Cnmd, B3gnt5, Pik3r1, Wdr1, Rc3h2, Btla,
Slc1a5, Gpr65, Polg, Yod1, Rel, Tlr4, Ifngr1, Rad50, Cx3cr1, Col1a1, Ddx46, Cftr, Il13ra1, Lpin3, Gpr183, Smpd1, Dusp22, Nfkbiz, Entpd1, Ly96, Csf1, Siglecg, Socs4, Pttg1, Mmp28,
Sigirr, S1pr5, Piezo1, Vav2, St3gal6, Pole3, Rftn1, Ptpn2, Trib3, Nfkbie, Dhx58, Fubp1, Sh2b2, Efs, Tlr12, Blk, Tnfrsf14, Malt1, Bag4, Rnasel, Pcare, Reg3g, Cd99l2, Il1r1, Spi1,
Tsc22d1, Rnf128, F2rl1, Ap3d1, Mark2, Tspo2, Pik3r6, Il4ra, Rnf8, Mbp, Dusp5, Havcr1, Pdcd1lg2, Ciita, Cd27, Polq, Cd177, Sqstm1, Anpep, Limd1, Alox5, Stat4, Map3k8, Hnrnpd, Nlrp10,
Trim27, Traf6, Adam17, F11, Pdlim1, Tdrd3, Stk24, Mr1, Zc3h12d, Babam1, Ifnar1, Adora2b, Chst3, Znfx1, Zup1, Mst1, Adamts13, Il23r, Bbc3, Lrrc8a, Lig1, Ache, Capg, Hnrnpll, Fcer2a,
Il1r2, Peli3, Tia1, Cd247, Ptprcap, Ripk2, Gramd4, Tirap, Mbtps1, Xcl1, Tnfrsf4, Pik3cd, Pde4d, Cd74, Stat3, Col17a1, Il15ra, Hrh1, Rasgrp4, Fblim1, Card11, Gt(ROSA)26Sor, Tcf4, Cd163, Mir125a,
Mapk3, Abl1, Slc33a1, Erap1, Selplg, Lama2, Pgap3, Avpr1a, Crtam, Adgre1, Fcer1a, Nlrc5, Pld2, Pla2g15, Nlrx1, Jam2, Pld4, Aim2, Fgfr3, Mlf1, Rab20, Rcan1, Bad, Stat6, Ap3b1,
Fpr2, C8b, Mmp3, Tlr5, Dock10, Impdh1, Ccdc88b, Mgat5b, Spib, Neil3, S100a9, Tusc2, Lat2, Smad7, Bak1, Mdk, Hsd17b14, Efhd2, Apba3, Cmklr1, Suco, Pon2, Cd82, P2rx7, Ebag9,
Mdc1, Rps27l, Dgkz, Notch1, Gpc3, Lacc1, Gnai2, Rcc1l, Il2rg, Tent5c, Cebpg, Flot1, Tnfrsf18, Inca1, Myc, Jak1, Smc6, Lyl1, Rhd, Cd6, Arg1, Tnfaip3, Ptger2, Skil, Ifnar2,
Dnmt3b, Gulp1, Tpi1, Panx1, Prkg1, Hcls1, Mep1a, Npc2, Anxa2, Tbc1d10c, Fanci, Trp73, Chi3l1, Flt3l, Bank1, Ppt1, Cebpe, Elane, Relb, Phf19, Xrcc5, Thbd, Brcc3, Otud7b, Camk2g,
Pla2g10, Son, Slc12a4, Tnfrsf25, Eif2b5, Zbtb46, Igkc, Ung, Rps12, Ccr6, Fos, Bhlhe40, Rap1a, Tlx1, Milr1, Tbx21, Cd69, Dmtn, Dhrs4, Terc, Sharpin, Il12b, S1pr1, Grhl3, Pctp,
Septin5, Cybb, Mertk, Fam210b, Ccr10, Hspb1, Matn4, Mink1, Sertad2, Twsg1, Klf1, Pfkm, Mbd2, Pik3c2a, Slpi, Fyb1, Lmbr1l, Nlrp1a, Ccr1, Man2c1, Immp2l, Rgs13, Cdh17, Gimap5, Tox,
Zdhhc9, Pnliprp2, P2ry1, Tnfsf13b, Clec4e, Oprm1, Git2, Emilin1, Bcr, Ccl3, Clec7a, Rsad2, 1700016L21Rik, Cd36, Atp4a, Clec4a2, Tarm1, Zfp467, Npm1, Scgb1a1, Tmem106a, Vamp3, Rsph9, Rif1, Ccnt1,
Rc3h1, Ccr2, H2-M3, Myo1f, Dkc1, Tnfrsf9, Stat5b, Pde4b, Dcstamp, Susd4, Arhgap21, Tax1bp1, H2-Oa, Unc93b1, Birc3, Marco, Ifngr2, Sh3bp2, Anxa7, Jund, Ndfip1, Nfkbia, Ero1a, Cd8a, Chst4,
Sh2d1b2, Uros, Itgb1, Myo9b, Icosl, Fancd2, Morrbid, Perp, Stat1, Cebpb, Klre1, AA467197, Gbp5, Kras, Ltb4r1, Fam3d, Abraxas2, Sectm1a, Gabpb2, Pram1, Id3, Lilrb4a, Tnfsf15, Bcl2a1a, Anxa1,
Pear1, Vipr2, Gpx1, Ccr3, Bub1b, Cd226, Plat, Cd81, Cd80, Kmt2a, Braf, Batf3, Ccr7, Foxp3, Fam76b, Casp2, Ms4a4a, Slamf7, Klf13, Fermt3, Peli1, P2rx4, Pla2g3, Bloc1s3, Foxp1,
Tnfrsf11b, Cd8b1, Arhgap45, Vtn, Gon4l, Cbx5, Itpkb, Dkk3, Xcr1, Snx8, Chrm1, Tpm4, Tcirg1, Mefv, Traf5, Niban3, Bcl3, Prf1, Zbtb16, G6pc2, Lyst, Bcl2l1, Ptprc, Ythdf3, Pax5,
Ticam1, Dusp16, Galnt1, Mfsd2b, Bcl10, Cd19, Alox12, Zc3h12a, Gpr68, Lcp2, Cxcr4, Metrnl, Pim2, Serpinb1a, Il9r, Arhgef5, Mpp1, Lpar4, Slc29a3, E2f2, Chst2, Nr1h2, Mir338, Ptgds, Dusp10,
Dtx1, Nlrp3, Pitx3, Rxra, Traf3, Lect2, Mir223, Rela, Irf7, Serpind1, Birc6, Mmp25, Lgmn, Trex1

Exact source: MP:0001545
